# muscle cell of abdominal 4 dorsal transverse muscle 1

Organism: Drosophila melanogaster
Source: FlyBase phenotype annotations (phenotypic class, or the anatomical structure affected)

Any muscle cell (FBbt:00005074) that is part of some abdominal 4 dorsal transverse muscle 1 (FBbt:00058619).

Genes whose perturbation gives this phenotype (2):
- insc (inscuteable): insc<P8> PMID:7615665
- tin (tinman): tin<346> PMID:9621427

Identifier: FBbt:00000809
Synonyms: A4 DT1 cell
Parent terms: is a muscle cell of A1-7 dorsal transverse muscle 1; is a abdominal 4 transverse muscle cell; part of abdominal 4 dorsal transverse muscle 1
